hepatocyte proliferation
Canis lupus familiaris, Gene Ontology annotations

The multiplication or reproduction of hepatocytes, resulting in the expansion of a cell population. Hepatocytes form the main structural component of the liver. They are specialized epithelial cells that are organized into interconnected plates called lobules.

Identifier: GO:0072574
Parent terms: is a epithelial cell proliferation
Aspect: biological process
Evidence codes: IEA electronic annotation; ISS sequence or structural similarity

Genes annotated directly (3):
- CEBPB (CCAAT enhancer binding protein beta): involved in, IEA
- FGL1 (fibrinogen like 1): involved in, IEA
- IL6 (interleukin 6): involved in, ISS
